Organism: Drosophila melanogaster
Source: Gene Ontology annotations
Aspect: biological process
Evidence codes: IBA biological aspect of ancestor; IMP mutant phenotype

Genes annotated directly (4):
- Gpdh1: involved in, IMP PMID:405967
- Gpo1 (Glycerophosphate oxidase 1): involved in, IMP PMID:3147213; IMP PMID:41739562; IBA
- Gpo2 (Glycerophosphate oxidase 2): involved in, IBA
- Gpo3 (Glycerophosphate oxidase 3): involved in, IBA

GO term: glycerol-3-phosphate shuttle
The process of transferring reducing equivalents from NADH in the cytosol into the mitochondria via glycerol-3-phosphate. Cytosolic glycerol-3-phosphate dehydrogenase uses NADH to convert dihydroxyacetone phosphate (DHAP) to glycerol-3-phosphate (G3P) in the cytosol; G3P then diffuses into the mitochondria where mitochondrial glycerol-3-phosphate dehydrogenase uses FAD to convert G3P back to DHAP; the electrons on the reduced FADH2 are then available for use in the electron transport chain, and DHAP returns to the cytosol to complete the cycle.
Identifier: GO:0006127
Synonyms: glycerol phosphate shuttle; glycerophosphate shuttle
Parent terms: is a NAD+ metabolic process
